# response to amino acid

Organism: Saccharomyces cerevisiae S288C
Source: Gene Ontology annotations
Aspect: biological process
Evidence codes: IGI genetic interaction; IMP mutant phenotype

Any process that results in a change in state or activity of a cell or an organism (in terms of movement, secretion, enzyme production, gene expression, etc.) as a result of an amino acid stimulus. An amino acid is a carboxylic acids containing one or more amino groups.

Genes annotated directly (3):
- SSY1 (Ssy1p): involved in, IMP PMID:10409731
- SSY5 (Ssy5p): involved in, IGI with PTR3 PMID:11154269; IGI with SSY1 PMID:11154269; IMP PMID:11154269
- PTR3 (Ptr3p): involved in, IMP PMID:10409731

Further genes annotated to more specific terms (17):
ALY2 ASI1 ASI2 ASI3 CBF1 ECM21 GCN2 GCN20 GTR1 GTR2 KOG1 LDB19 LST4 LST7 MEH1 RIM8 RSP5

Identifier: GO:0043200
Synonyms: response to amino acid stimulus
Parent terms: is a response to acid chemical
Child terms with annotated genes: cellular response to amino acid stimulus (17); response to histidine (2); response to L-arginine (2); response to methionine (1)
